# itgb2

Organism: Homo sapiens
Source: Harmonizome dataset GeneRIF Biological Term Annotations
Set type: biological term
Association: gene-biological term associations from literature-supported statements describing functions of genes
Measurement: association by literature curation

integrin, beta 2 (complement component 3 receptor 3 and 4 subunit). This gene encodes an integrin beta chain, which combines with multiple different alpha chains to form different integrin heterodimers. Integrins are integral cell-surface proteins that participate in cell adhesion as well as cell-surface mediated signalling. The encoded protein plays an important role in immune response and defects in this gene cause leukocyte adhesion deficiency. Alternative splicing results in multiple transcript variants. [provided by RefSeq, Dec 2014] (NCBI Entrez Gene Database, 3689)

Genes (11):
ACKR3, ALOX5, IRAK3, ITGB2, NCF2, NFKB1, NPR1, PDGFB, SELP, SOD1, STAT1
